Organism: Mus musculus
Source: miEAA, GO Annotations indirect mature

microRNAs (275):
mmu-miR-1983, mmu-miR-30b-5p, mmu-miR-344-3p, mmu-miR-125b-2-3p, mmu-miR-20b-5p, mmu-miR-532-5p, mmu-miR-742-3p, mmu-miR-615-5p, mmu-miR-3065-5p, mmu-miR-155-5p, mmu-miR-200b-3p, mmu-miR-27b-3p, mmu-miR-5120, mmu-miR-107-3p, mmu-miR-412-3p, mmu-miR-139-5p, mmu-miR-30d-5p, mmu-miR-122-5p, mmu-miR-146b-5p, mmu-miR-7a-5p, mmu-miR-541-5p, mmu-let-7a-5p, mmu-miR-25-3p, mmu-miR-31-5p, mmu-miR-92a-3p,
mmu-miR-129-2-3p, mmu-miR-126a-3p, mmu-miR-362-5p, mmu-miR-669m-5p, mmu-miR-205-5p, mmu-miR-497b, mmu-miR-344f-3p, mmu-miR-1927, mmu-miR-425-5p, mmu-miR-342-3p, mmu-miR-703, mmu-miR-199a-5p, mmu-miR-760-5p, mmu-miR-363-3p, mmu-miR-669c-3p, mmu-miR-18b-5p, mmu-miR-504-5p, mmu-miR-138-5p, mmu-miR-145a-5p, mmu-miR-210-3p, mmu-miR-3064-3p, mmu-miR-17-5p, mmu-miR-101a-3p, mmu-miR-30e-5p, mmu-miR-669e-5p,
mmu-miR-3110-5p, mmu-miR-10b-5p, mmu-miR-10a-3p, mmu-miR-3058-5p, mmu-miR-466p-5p, mmu-miR-1264-3p, mmu-miR-410-3p, mmu-miR-339-5p, mmu-miR-1930-5p, mmu-miR-434-3p, mmu-miR-466l-5p, mmu-miR-224-5p, mmu-miR-495-3p, mmu-miR-590-3p, mmu-miR-1903, mmu-miR-216b-5p, mmu-miR-1b-5p, mmu-miR-696, mmu-miR-758-3p, mmu-miR-203-5p, mmu-miR-377-3p, mmu-miR-466f-3p, mmu-miR-1897-5p, mmu-miR-129-1-3p, mmu-miR-190a-5p,
mmu-miR-124-5p, mmu-miR-1195, mmu-miR-200a-3p, mmu-miR-466m-5p, mmu-miR-466h-5p, mmu-miR-466q, mmu-miR-9-5p, mmu-miR-470-5p, mmu-miR-33-5p, mmu-miR-741-3p, mmu-miR-301b-3p, mmu-miR-22-3p, mmu-miR-216a-5p, mmu-miR-695, mmu-miR-451a, mmu-miR-804, mmu-miR-16-5p, mmu-miR-882, mmu-miR-148b-3p, mmu-miR-292a-5p, mmu-miR-222-3p, mmu-miR-145b, mmu-miR-369-3p, mmu-miR-677-5p, mmu-miR-5110,
mmu-miR-134-5p, mmu-miR-182-5p, mmu-miR-344e-3p, mmu-miR-467b-5p, mmu-miR-326-3p, mmu-miR-466m-3p, mmu-miR-450b-3p, mmu-miR-466o-3p, mmu-miR-34b-3p, mmu-miR-466d-5p, mmu-miR-1894-5p, mmu-miR-327, mmu-miR-3474, mmu-miR-669f-3p, mmu-miR-103-3p, mmu-miR-3057-3p, mmu-miR-5101, mmu-miR-883a-5p, mmu-miR-1198-5p, mmu-miR-374b-5p, mmu-miR-150-5p, mmu-miR-1958, mmu-miR-467h, mmu-miR-5107-5p, mmu-miR-185-5p,
mmu-miR-3473a, mmu-miR-431-5p, mmu-miR-126a-5p, mmu-miR-466e-3p, mmu-miR-466j, mmu-miR-26a-5p, mmu-miR-137-3p, mmu-miR-140-3p, mmu-miR-29a-3p, mmu-miR-1946b, mmu-miR-143-3p, mmu-miR-466i-3p, mmu-miR-380-3p, mmu-miR-5125, mmu-miR-21a-5p, mmu-miR-144-3p, mmu-miR-665-3p, mmu-miR-5133, mmu-miR-1943-5p, mmu-miR-3085-3p, mmu-miR-466a-3p, mmu-miR-3082-5p, mmu-miR-375-3p, mmu-miR-1187, mmu-miR-20a-5p,
mmu-miR-466d-3p, mmu-miR-211-5p, mmu-miR-466n-3p, mmu-miR-335-5p, mmu-miR-1306-5p, mmu-miR-196a-5p, mmu-miR-466i-5p, mmu-miR-300-3p, mmu-miR-1942, mmu-miR-1960, mmu-miR-125a-5p, mmu-miR-106b-5p, mmu-miR-206-3p, mmu-let-7b-5p, mmu-miR-186-5p, mmu-miR-467f, mmu-miR-466n-5p, mmu-miR-374c-5p, mmu-miR-500-3p, mmu-miR-376b-3p, mmu-miR-503-5p, mmu-miR-759, mmu-miR-133a-5p, mmu-miR-223-3p, mmu-miR-129-5p,
mmu-miR-692, mmu-miR-466e-5p, mmu-miR-450b-5p, mmu-miR-877-5p, mmu-miR-133a-3p, mmu-miR-5113, mmu-miR-17-3p, mmu-miR-680, mmu-miR-335-3p, mmu-miR-3067-5p, mmu-miR-149-5p, mmu-miR-29b-3p, mmu-miR-1906, mmu-miR-363-5p, mmu-miR-1892, mmu-miR-361-5p, mmu-miR-511-3p, mmu-miR-30a-5p, mmu-miR-24-3p, mmu-miR-324-3p, mmu-miR-15a-5p, mmu-miR-3090-3p, mmu-miR-340-5p, mmu-miR-582-5p, mmu-miR-298-5p,
mmu-miR-1896, mmu-miR-290a-5p, mmu-miR-467e-5p, mmu-miR-690, mmu-miR-29c-3p, mmu-miR-212-3p, mmu-miR-3089-5p, mmu-miR-181a-5p, mmu-miR-2861, mmu-miR-1192, mmu-miR-709, mmu-miR-7b-5p, mmu-miR-140-5p, mmu-miR-3971, mmu-miR-384-3p, mmu-miR-23b-3p, mmu-miR-124-3p, mmu-miR-883a-3p, mmu-miR-466l-3p, mmu-miR-125b-5p, mmu-miR-101b-3p, mmu-miR-350-3p, mmu-miR-467g, mmu-miR-883b-3p, mmu-miR-320-3p,
mmu-miR-153-3p, mmu-miR-106a-5p, mmu-miR-501-3p, mmu-miR-329-3p, mmu-miR-1a-3p, mmu-miR-3473c, mmu-miR-200c-3p, mmu-miR-706, mmu-miR-3087-3p, mmu-miR-3470b, mmu-miR-297b-3p, mmu-miR-1199-5p, mmu-miR-466k, mmu-miR-3064-5p, mmu-miR-27a-5p, mmu-miR-19b-3p, mmu-miR-466a-5p, mmu-miR-125b-1-3p, mmu-miR-146a-5p, mmu-miR-148a-3p, mmu-miR-362-3p, mmu-miR-221-3p, mmu-miR-330-5p, mmu-miR-142a-3p, mmu-miR-10a-5p,
mmu-miR-5135, mmu-miR-34b-5p, mmu-miR-30c-5p, mmu-miR-5130, mmu-miR-3109-3p, mmu-miR-19a-3p, mmu-miR-152-3p, mmu-miR-370-3p, mmu-miR-509-5p, mmu-miR-297a-5p, mmu-miR-455-3p, mmu-miR-132-3p, mmu-miR-93-5p, mmu-miR-23b-5p, mmu-miR-18a-5p, mmu-miR-511-5p, mmu-miR-130a-3p, mmu-miR-344d-3p, mmu-miR-3074-1-3p, mmu-miR-344f-5p, mmu-miR-1953, mmu-miR-1950, mmu-miR-3100-5p, mmu-miR-27a-3p, mmu-miR-136-5p

microRNA set: RNA polymerase II-specific DNA-binding transcription factor binding (GO:0061629)
